negative regulation of natural killer cell chemotaxis
Sus scrofa, Gene Ontology annotations

Any process that stops, prevents or reduces the frequency, rate or extent of natural killer cell chemotaxis.

Identifier: GO:2000502
Parent terms: is a negative regulation of lymphocyte chemotaxis; is a regulation of natural killer cell chemotaxis
Regulates: negatively regulates natural killer cell chemotaxis
Aspect: biological process
Evidence codes: IEA electronic annotation

Genes annotated directly (2):
- CCL2 (chemokine (C-C motif) ligand 2): involved in, IEA
- KLRK1 (killer cell lectin like receptor K1): involved in, IEA
